Organism: Rattus norvegicus
Source: Gene Ontology annotations
Aspect: molecular function
Evidence codes: ISO sequence orthology

Genes annotated directly (2):
- Ngf (nerve growth factor): enables, ISO
- Eda (ectodysplasin-A): enables, ISO

GO term: death receptor agonist activity
Interacting with a death receptor such that the proportion of death receptors in an active form is increased. Ligand binding to a death receptor often induces a conformational change to activate the receptor.
Identifier: GO:0038177
Synonyms: death receptor activator activity
Parent terms: is a receptor ligand activity
